Organism: Homo sapiens
Source: Rat Genome Database disease ontology annotations
Evidence codes: EXP inferred from experiment; IAGP association of genotype and phenotype

Genes annotated directly (2):
- PTCH1 (patched 1): EXP from CTD; IAGP from ClinVar; IAGP from OMIM; 10 more
- DISP1 (dispatched RND transporter family member 1): IAGP from ClinVar PMID:25741868

Disease: holoprosencephaly 7
A holoprosencephaly that has material basis in heterozygous mutation in the PTCH1 gene on chromosome 9q22.
Identifier: DOID:0110876
Synonyms: HPE7
Parent terms: is a autosomal dominant disease; is a holoprosencephaly
